# iron-sulfur cluster binding

Organism: Arabidopsis thaliana
Source: Gene Ontology annotations
Aspect: molecular function
Evidence codes: IBA biological aspect of ancestor; IDA direct assay; IEA electronic annotation; IMP mutant phenotype; ISS sequence or structural similarity

Binding to an iron-sulfur cluster, a combination of iron and sulfur atoms.

Genes annotated directly (6):
- ACD1 (Pheophorbide a oxygenase family protein with Rieske 2Fe-2S domain-containing protein): enables, ISS PMID:14657372
- AT5G09830 (BolA-like family protein): enables, IBA
- HCF101 (ATP binding protein): enables, IDA PMID:19817716; IEA
- NBP35 (nucleotide binding protein 35): enables, IMP PMID:19084504; IEA; IBA
- SIRB (sirohydrochlorin ferrochelatase B): enables, IDA PMID:22414210
- THIC (thiaminC): enables, IDA PMID:18048325; IEA

Genes annotated directly: enables, IEA (54):
AAO2, AAO3, AO1, AO4, AT1G50780, AT1G60230, AT1G72090, AT1G75200, AT2G16710, AT2G36260, AT2G39670, AT3G07480, AT3G19630, AT4G32590, AT4G36390, AT5G03905, AT5G08415, AT5G11770, AT5G18400, AT5G63290, BIO2, CNX2, CPISCA, ELO3, EMB1467,
ETFQO, FD1, FD3, FD4, FdC1, FdC2, FED A, GLT1, INDH, ISU1, ISU2, ISU3, LIP1, MFDX1, MFDX2, ndhK, NFU1, NFU2, NFU3, NFU4, NFU5, NIR1, PnsB3, SDH2-1, SDH2-2,
SDH2-3, SIR, XDH1, XDH2

Further genes annotated to more specific terms (28):
ACD1-LIKE ACO1 ACO2 ACO3 AT1G16700 AT1G71500 AT1G79010 AT2G04700 AT4G29890 AT5G13430 AT5G13440 ATNTH1 CH1 CI51 DME DML1 DML2 FH GRX4 HDS IIL1 ndhI NEET NTH2 PETC
psaC QS TIC55-II

Identifier: GO:0051536
Synonyms: Fe/S binding; iron sulfur cluster binding; iron sulphur cluster binding; iron-sulphur cluster binding
Parent terms: is a metal cluster binding
Child terms with annotated genes: 2 iron, 2 sulfur cluster binding (42); 4 iron, 4 sulfur cluster binding (40)
